Compound: COMPOUND 1 [PMID: 20005102]
Species: Homo sapiens
Database: DGIdb

Targets (6):
- AKT1 (AKT serine/threonine kinase 1): inhibitor; GuideToPharmacology
- AKT2 (AKT serine/threonine kinase 2): inhibitor; GuideToPharmacology
- AKT3 (AKT serine/threonine kinase 3): inhibitor; GuideToPharmacology
- PAK1 (p21 (RAC1) activated kinase 1): inhibitor; GuideToPharmacology
- PDPK1 (3-phosphoinositide dependent protein kinase 1): inhibitor; GuideToPharmacology
- RPS6KB1 (ribosomal protein S6 kinase B1): inhibitor; GuideToPharmacology
